# MyD88 cascade initiated on plasma membrane

Organism: Homo sapiens
Source: Harmonizome dataset Reactome Pathways 2014
Set type: pathway

Genes (85):
- NOD2 (nucleotide binding oligomerization domain containing 2)
- MYD88 (MYD88 innate immune signal transduction adaptor)
- TYK2 (tyrosine kinase 2)
- TLR5 (toll like receptor 5)
- UBE2V1 (ubiquitin conjugating enzyme E2 V1)
- PPP2CA (protein phosphatase 2 catalytic subunit alpha)
- MAPK8 (mitogen-activated protein kinase 8)
- PPP2R1A (protein phosphatase 2 scaffold subunit Aalpha)
- RPS6KA1 (ribosomal protein S6 kinase A1)
- IRAK4 (interleukin 1 receptor associated kinase 4)
- MAPKAPK3 (MAPK activated protein kinase 3)
- CREB1 (cAMP responsive element binding protein 1)
- NFKBIB (NFKB inhibitor beta)
- UBB (ubiquitin B)
- NOD1 (nucleotide binding oligomerization domain containing 1)
- JAK1 (Janus kinase 1)
- MAPK9 (mitogen-activated protein kinase 9)
- CHUK (component of inhibitor of nuclear factor kappa B kinase complex)
- RPS6KA3 (ribosomal protein S6 kinase A3)
- JAK2 (Janus kinase 2)
- MAPK1 (mitogen-activated protein kinase 1)
- RIPK2 (receptor interacting serine/threonine kinase 2)
- APP (amyloid beta precursor protein)
- TLR10 (toll like receptor 10)
- TAB1 (TGF-beta activated kinase 1 (MAP3K7) binding protein 1)
- NFKB2 (nuclear factor kappa B subunit 2)
- MAP3K1 (mitogen-activated protein kinase kinase kinase 1)
- AGER (advanced glycosylation end-product specific receptor)
- PELI2 (pellino E3 ubiquitin protein ligase family member 2)
- IL6R (interleukin 6 receptor)
- RPS6KA5 (ribosomal protein S6 kinase A5)
- MAP2K2 (mitogen-activated protein kinase kinase 2)
- PPP2R5D (protein phosphatase 2 regulatory subunit B'delta)
- PPP2R1B (protein phosphatase 2 scaffold subunit Abeta)
- FOS (Fos proto-oncogene, AP-1 transcription factor subunit)
- PELI3 (pellino E3 ubiquitin protein ligase family member 3)
- MAP2K6 (mitogen-activated protein kinase kinase 6)
- ECSIT (ECSIT signaling integrator)
- IL6 (interleukin 6)
- S100B (S100 calcium binding protein B)
- MAP2K3 (mitogen-activated protein kinase kinase 3)
- MAPK3 (mitogen-activated protein kinase 3)
- ATF1 (activating transcription factor 1)
- MAPK7 (mitogen-activated protein kinase 7)
- MEF2A (myocyte enhancer factor 2A)
- DUSP4 (dual specificity phosphatase 4)
- UBA52 (ubiquitin A-52 residue ribosomal protein fusion product 1)
- UBE2N (ubiquitin conjugating enzyme E2 N)
- PTPN11 (protein tyrosine phosphatase non-receptor type 11)
- DUSP6 (dual specificity phosphatase 6)
- IRAK1 (interleukin 1 receptor associated kinase 1)
- MAP2K4 (mitogen-activated protein kinase kinase 4)
- TRAF6 (TNF receptor associated factor 6)
- RELA (RELA proto-oncogene, NF-kB subunit)
- HMGB1 (high mobility group box 1)
- DHX9 (DExH-box helicase 9)
- JUN (Jun proto-oncogene, AP-1 transcription factor subunit)
- SAA1 (serum amyloid A1)
- PELI1 (pellino E3 ubiquitin protein ligase 1)
- PPP2CB (protein phosphatase 2 catalytic subunit beta)
- NFKB1 (nuclear factor kappa B subunit 1)
- CDK1 (cyclin dependent kinase 1)
- NFKBIA (NFKB inhibitor alpha)
- TAB3 (TGF-beta activated kinase 1 (MAP3K7) binding protein 3)
- S100A12 (S100 calcium binding protein A12)
- IRAK2 (interleukin 1 receptor associated kinase 2)
- IL6ST (interleukin 6 cytokine family signal transducer)
- UBC (ubiquitin C)
- MAPK11 (mitogen-activated protein kinase 11)
- IKBKG (inhibitor of nuclear factor kappa B kinase regulatory subunit gamma)
- MAPK14 (mitogen-activated protein kinase 14)
- TAB2 (TGF-beta activated kinase 1 (MAP3K7) binding protein 2)
- RPS6KA2 (ribosomal protein S6 kinase A2)
- DUSP3 (dual specificity phosphatase 3)
- MAP2K1 (mitogen-activated protein kinase kinase 1)
- RPS27A (ribosomal protein S27a)
- IKBKB (inhibitor of nuclear factor kappa B kinase subunit beta)
- MAPK10 (mitogen-activated protein kinase 10)
- MEF2C (myocyte enhancer factor 2C)
- ELK1 (ETS transcription factor ELK1)
- DUSP7 (dual specificity phosphatase 7)
- MAP3K7 (mitogen-activated protein kinase kinase kinase 7)
- MAP2K7 (mitogen-activated protein kinase kinase 7)
- ATF2 (activating transcription factor 2)
- MAPKAPK2 (MAPK activated protein kinase 2)

Link: http://www.reactome.org/PathwayBrowser/#/R-HSA-975871
